# GOMF_S_ADENOSYL_L_METHIONINE_BINDING

Organism: Mus musculus
Source: MSigDB 2026.2.Mm, GO molecular function

S-adenosyl-L-methionine binding

Members (21):
Mocs1 Mettl5 Kmt5c Prmt8 Tsr3 Cbs Gnmt Prmt1 Tpmt Ftsj1 Kmt5b Mettl17 Suv39h2 N6amt1 Tfb1m Pcif1 Samtor Spout1 Zcchc4 Mettl3 Setd6

Exact source: GO:1904047
